Organism: Homo sapiens
Source: ChEA3 tissue library, cervix
Content: genes co-expressed with the factor in samples of this tissue

Co-expressed genes (300):
CBLN2, RP4-641G12.4, ZNF85, RAB7B, IL36R, DNAJC25-GNG10, SLC52A3, RP11-460N11.2, FCGR1CP, POPDC1, TERF1, WNK3, RASSF4, CENPCP1, AP000568.2, ZNF613, RBP7, HMGB2P1, TXNDC17, COX20P1, HLA-DQB1, AC007365.4, SPINK2, ZNF534, RPL21P66,
RP11-690D19.1, NPM1P21, SREK1IP1, CYTL1, ADGRE1, HMGN2P6, RALA, RP3-507I15.1, RPL34P31, RPS6P16, RPL9P28, YWHAZP2, CTD-2370N5.3, HSPD1P1, RP11-32B5.1, ADAM3A, RNASE1, RP11-629B11.4, RPL5P5, CTSH, ZNF723, TNNI1, RP11-824M15.3, DENND1C, RP11-395C3.1,
KRT18P59, AC006335.11, TRAV27, RP11-288G3.3, RP11-591L14.1, TRGV8, RPL21P133, CHORDC2P, RPL7P12, RP11-781E19.1, RPL21P12, RPS3AP4, ZNF559-ZNF177, NRBF2P1, NPM1P12, UBE3AP2, RP11-478H16.1, RP11-69M1.3, RP11-478B9.2, MYL6P1, TRIM63, RP11-543B16.1, HNRNPCP8, RP11-235D19.2, RPL35AP19,
RP11-701I24.1, RP11-310A13.2, RP11-366M4.1, AP000641.1, ZNF728, TERF1P4, RP1-228H13.2, ARPC3P2, RP11-112N19.1, TERF1P1, RPS23P3, RP11-696L21.2, CTD-2651B20.2, TERF1P3, HMGB1P29, RPS17P13, AP000343.1, RP11-297B17.2, RP13-383K5.4, RPL17P25, RPS3AP35, FAM120A2P, AC093166.1, RSPRY1, RP11-757G14.3,
RP11-7G12.1, UBA52P3, RP11-147K6.1, ASB15, RP11-51L5.2, RPL4P3, CTD-2510F5.6, RP1-313L4.4, AC013429.4, RPS8P10, LRRK2, RPL21P17, RPL7AP58, RPL35AP26, RPL10L, RP11-80I15.1, PIPSL, RPS15AP1, RP3-417G15.1, VENTXP4, KRABD1, RP11-333A23.2, RP5-1107A17.2, RPL17-C18orf32, RP11-62E14.2,
SLC7A13, TREM2, ZIK1, RP11-983G14.3, RPL5P1, TLX1, YWHAZP5, RP11-864J10.2, SLC67A1-AS, MTCO3P21, RPLP1P13, RP11-1109M24.13, HSPD1P5, EMBP1, AP1B1P1, RPL8P2, AC093107.7, RPL13AP3, RPL13P2, MTATP8P1, SULT1E1, RHOXF2, SRRM1P3, NDUFB5P1, RPL30P5,
PPIAL4F, RPS15P5, FRG2, RNF175, CEP63, RP11-729L2.2, RPL19P20, RP11-52B19.1, RP11-465N4.2, RP11-85G20.1, RP11-120J4.1, HNRNPA1P35, RPL34P6, ASPHD2, MTND6P4, CASP1P2, IFT46, RP11-39C10.1, TERF1P5, ZNF846, RP11-311P8.2, THUMPD2, RPL37P23, RP11-288E14.2, MERTK,
ELMOD2, RP11-229A12.2, SMIM3, ESF1, RP11-296A18.5, RP11-78H18.2, RPS15AP25, AC074117.13, RPS7P4, GPR26, CLDN16, FRG2B, RPL7AP11, ZNF257, TBX4, RNF111, SGTB, TPM3P7, TNFRSF17, AC013474.4, ZNF117, GABRA1, RPL7AP10, ZNF790, ARHGAP10,
F2RL2, RPL26P35, PPP1R7, RPL26P37, CEP15, ITGA4, HLA-DRB5, RP11-685B14.1, RP11-275F13.3, SEPTIN7P7, CDC40, PTMAP4, ZNF329, RP5-988G15.1, FKBP3, MFSD2B, DNAJC3, NEK3, NDUFB6, RP11-1217F2.1, AC068657.2, RPL21P103, RP11-864G5.1, AF224669.3, C19orf38,
MTCO1P24, TREX2, SNX29P1, FMO1, SCG5, ARHGAP42P5, CPED1, AC007969.5, RPLP0P6, RPL34P21, MYNN, APH1B, TUBAP2, CYP27C1, TAF1B, ARID4A, L3MBTL4, OBI1, AC008753.3, PON1, AC010468.1, PLA2G7, ZNF44, MSNP1, RP11-22C11.1,
POLE4, SUSD6, TIMM8B, RPS24P6, AC009302.2, RPL7P6, CRTAM, S1PR2, DEGS2, METTL14, RPL21P129, CTD-2248H3.1, PYCARD, RP11-157L10.1, RP11-1072N2.2, UBBP2, AC007383.6, FRG1CP, AL023875.1, INIP, RP11-389O22.4, RPL13AP6, ST3GAL5, PTAFR, RP11-264F23.1,
SEC22A, IBSP, RPS19P1, PCDHB2, RASSF6, RP11-571F15.3, RPL21P71, RPL12P16, SDR42E1, GP5, RPL26P19, BRDT, ZNF816, RP11-524O24.2, AIRE, RP11-668G10.2, RP11-294O2.1, OOEP, RP11-953B20.2, CEP162, GOLGA6L4, AC092798.2, RP11-146N23.1, SHCBP1L, RPL18AP16

Transcription factor: ZNF486 (zinc finger protein 486)
